# KPNYN

Organism: Homo sapiens
Source: Harmonizome dataset CCLE Cell Line Gene Expression Profiles
Set type: cell line
Association: gene-cell line associations by differential expression of gene across cell lines
Measurement: gene expression by microarray

Human neuroblastoma cell line. (BRENDA Tissue and Enzyme Source Ontology, BTO_0003546)

High expression (616):
DCX, GRM7, INSM2, ZAR1, HAND2-AS1, MAB21L1, MYCNOS, SLC10A4, RPS23, ZNF667, NBEA, GABPB1-IT1, ADGRB3, GPR22, RBMS3, TMEM108, FIMP1, AVPR1A, CHRNA3, PCDHB14, PHOX2A, NAP1L5, CAMK4, TTC28, NRSN1,
C2orf68, ELAVL3, HNRNPU, HNRNPA0, PLPPR5, GPR173, MYCN, ZBED5, ZNF195, ZFTA, EPM2AIP1, LOC400692, RAMP2, SOX11, AACSP1, SOX12, MIR4453HG, RALGDS, DCHS1, RADIL, AMH, TH, GFRA3, PABPC1L2B, ZNF462,
ICA1, XRCC2, RTN1, PURG, WDR82, SCRT1, CBLB, DPF1, ZNF660, SCN3B, BMPR1B, ISL1, C11orf96, ZNF536, TCEAL7, MARCHF11, PCDHB4, ERCC6L2-AS1, NUDT10, GDAP1L1, SNRPE, CHGA, LRRC4, GLB1L3, ENDOG,
RIPPLY2, LINGO2, TOMM20, GLCCI1, TWIST1, ZNF821, ZNF502, GRID1, UNC5C, ZNF559, NYAP1, GPRIN1, PIANP, TTL, LOC100128239, CNTNAP4, CABS1, SYT9, TMEM151B, HAND2, RNF150, FLJ37201, ZNF302, KIAA1549, CEP68,
STMN2, GARNL3, LMO1, LHFPL4, ZNF445, ZNF669, ZNF605, FEV, MAP6, KLHL13, ADGRL1, RBFOX2, FLJ38379, SCN9A, FAM163A, HAND1, LOC100130502, MORC2-AS1, ARK2C, SAXO1, DCLK1, CHGB, GRK3, LOC646903, LRRTM2,
MAGI3, CHODL, RBMX, ZSWIM6, CNTN2, SULT4A1, IP6K1, SHC3, PAK5, ARMCX4, HECTD2, METTL9, MEG3, THSD7A, ADAMTS17, C14orf132, RD3, LRRN3, CDO1, ZFHX3, MTR, TSPYL4, LOC100505938, RPS6KA6, SNORD114-3,
NLGN4Y, PTCH2, TFAP2B, DTL, RPH3A, IGSF9B, CCNI, KBTBD6, CA11, FBLL1, SIPA1L2, HPF1, LOC90834, HMBOX1, PLCXD3, ZNF704, ATP4A, APBA2, NHLH2, TAFA5, DGKB, ZNF764, SNAP91, ZNF618, CAMKV,
SRRM4, LOC100128361, APC2, ADAMTS9, ZNF528, GRIA4, EBF4, KCNG1, SHD, DUSP26, PRSS12, GPHN, KCNT2, JPH4, MTCL3, CEP44, DCUN1D5, NNAT, ATP9A, SLC6A2, CRMP1, TMOD1, ARC, RNF112, SBF2,
ZNF785, SETMAR, PHOX2B, RIMBP2, USPL1, RO60, DUT, ZNF37A, ZFP37, LUC7L, ZNF573, PCDHA9, EML5, GPC2, CNTFR, MORN4, DICER1, APOC1P1, SLC1A2, DPY19L2, MAB21L2, OLFM3, ELAVL4, ZNF124, HNRNPA1,
CNTLN, CHRM2, ZNF793, RGS5, WDR86, PSG11, ACTL6B, WNT9B, ARL8A, PARP6, ZFP14, ADCYAP1R1, MEX3A, TRIM54, PHF21B, BCLAF1, FAXC, STMN4, CHRNB4, GATA3, LOC283731, MYEF2, KIF21A, CDC7, CBX2,
BOC, KCNB1, RIT2, ANK2, CCSER1, TTBK1, C7, PDZD4, CERK, DBH, CHST1, DMXL2, IPO9, PLEKHM3, LRP3, ORC6, HNRNPDL, CHD9, SLC22A17, CENPF, PTPN5, KCNH1, TMEM100, MYT1L, SORCS1,
FRZB, ALK, CDKN1B, CLASP2, SOCS4, TSHZ3, DET1, KIF26A, KCNV2, ZNF510, TET1, SEPHS1, ZNF506, C5AR1, SNRNP200, TAF3, ZNF606, RAB3A, MTHFD2L, GPR19, LNP1, TTC9B, ZNF555, ZDHHC15, PXYLP1,
STOX2, RTL9, TLX2, LOC401176, FOXO3, CADM2, NDRG4, ZNF358, UNC5A, SLC8A3, ZMIZ1, PRR3, ZFP1, CROCCP3, YPEL4, GFRA2, ZNF281, PCDH8, SLITRK6, CLVS2, TBATA, ZNF248, IDI2, TLCD3B, ZIC2,
ZNF84, HMGCLL1, ZNF577, AMBN, EIF1B, ZNF48, TTC8, CNRIP1, DNAAF2, GALNT16, TENM4, TMSB15A, SLC46A2, UNC80, ZFHX2, FAM124A, HRH3, ZNF260, CPXM1, CBLN4, ZNF711, TRIM36, TMEM132A, MACROH2A2, LANCL1,
CSMD2, LINC00299, ADARB2, CRAMP1, AGPAT5, ST8SIA2, ZIM2, HDX, ACVR2B, TRIM46, ZNF519, VASH2, RUNDC3A, LAMTOR3, TPR, FBXL16, RNF122, PHYHIPL, NXPH1, H3-3B, NALF1, ARHGAP19-SLIT1, SHF, HFM1, PKIA,
HIPK4, MSR1, GPRASP1, ENPP2, SERTAD4, CNIH2, GABRB3, SGCZ, CHML, ZNF627, RTKN2, LAG3, NEFM, CDH7, MATCAP1, CACNA2D2, AADAT, PPFIA2, OSTM1-AS1, CAND2, TAS2R39, ANO5, ZNF835, LRRTM1, ARHGAP36,
LINC02145, CAHM, FRMD4B, GRIA2, RIPOR3, TRAF3IP2-AS1, CAPN6, KIF5C, LOC100506083, TRIM13, MIOS, ANP32A, SPRY3, PPEF1, UTP14C, LYG2, GAL3ST3, GRIK1-AS2, CACNA1B, FAIM2, ZNF250, LOC100507217, WDR17, BOLA3-DT, NLGN3,
PCSK1N, NT5DC2, UBQLN2, KCTD6, NUBP2, SORBS2, CTNNA2, CSNK1E, ATCAY, HNRNPA3, DPT, HS3ST2, NFYB, POU6F1, KCTD12, MASTL, STXBP1, ADGRA3, ZNF420, NMNAT2, GALR1, ZNF638, CELF5, CSRNP3, CAMSAP1,
ZNF471, OR10J1, TBC1D30, WASF1, UBE2T, TMEM35A, LOC339166, MOAP1, SLC7A14, ZNF71, EFS, FLVCR1, EID1, RIC3, GNG4, NUDT11, C11orf58, RBSN, WIZ, CLIP3, TMEM169, ASIC4, TTC3, MTMR9, SYN2,
FBXO10, DMAC1, ELAVL2, SCP2D1, AP3B2, SYN1, DCAF16, EYA1, C6orf163, SPMIP3, IL27, LHX9, DLGAP3, TUG1, TTTY10, PRIMA1, SYT11, L3MBTL3, SRSF12, PCBP3, ZNF678, TFAP2D, ARHGAP33, TEX26-AS1, SEPTIN4,
CIBAR1-DT, ZSCAN2, NSG2, ZKSCAN7, SH3GL3, CCNB1IP1, DGUOK, DRD5, CDH12, VIP, PCDHAC2, GRM8, TAGLN3, SATB1, QDPR, HAPLN4, HTR1E, TMOD2, SCN11A, DLK1, BRSK2, SLITRK1, CALN1, TSTD2, NVL,
FBXO5, NEU2, SLC26A10P, B4GALNT4, NSL1, MAGI2, FAM8A1, SLIT3, FXYD6, PKNOX1, MSANTD2, MAOA, SPINDOC, XKR6, PGAP1, TRIM24, SLC6A15, MAGEE2, SRP9, ADAM29, LRBA, PRRX2, ZFP30, GRIP2, PEG3-AS1,
ITGAD, LOC100287576, ZNF512, SLC30A3, UNC79, ROR2, CALY, KIF5A, EIF1AX, CSTF2T, SPOCK3, LY6G6F, LOC339568, NEUROG2, ATP6V1G2, DCLRE1C, DPYSL4, PCDHAC1, HSBP1, FGFBP3, ZIC5, CDKL3, CPLX1, FNBP1L, RBM26-AS1,
DPP6, CBLN1, TUBE1, MTNR1A, PCNX2, NTPCR, TUBB2B, NACAD, TIA1, RPL3L, BOD1, SMAD9, LINC00526, GPR155, IL17RD, ZBED8, MIR3682, NAP1L3, APC, ADAMTS9-AS2, IFTAP, TOX, FBXO11, AGTPBP1, C5orf24,
PCMTD2, OLFM1, CRACD, TCERG1, NYNRIN, CAMK2N2, RCOR2, ARID2, PHOSPHO2, CELF3, SYT1, GNG3, ESRRB, CHN1, MEIS2, CFHR5

Low expression (465):
FLII, SCP2, ELOVL1, TMEM248, TXNDC12, RABGAP1L, NACC2, GPBP1L1, CAP1, EFHD2, EFCAB14, ZDHHC12, MIER1, HMGCL, ANKRD13C, STYX, BLOC1S3, PRKCD, TAF12, PRKD2, VASP, FYCO1, GPN2, TMEM50A, DHDDS,
RNFT1, ECHS1, ATPAF2, DNAJC16, NFS1, CC2D1B, MOB1A, TPRG1L, SDHB, CALCOCO2, CIB1, CMPK1, PLEKHF2, ESYT2, CTSA, PSMD11, FBXW4, KLHL36, RER1, PIGK, MRPL43, DNAH12, ACADVL, NRDC, HDAC1,
MT2A, COQ10B, SCO1, PPIE, DERL2, NPC2, IFT70B, CPD, HIF1AN, TRAPPC3, ATP6V1C1, KPNA6, AP2S1, S100A13, SH3BGRL3, SDF2, EIF3I, SLC35E2A, SUCLG2, CDNF, BCL2L12, PEF1, TRAM1, TMEM256, SP140L,
TEP1, SLC66A3, MFN1, ARMH3, LSM10, CD164, FLCN, SLK, NHERF1, ANXA7, SLC10A3, ITPKC, SPPL2A, PALS1, MRPS15, SIRT7, EMC1, ERAL1, ZNF593, NECAP2, EDEM2, FAM199X, PTRH1, ANXA2, SLC18B1,
MTF1, BAG3, SSU72, CP, KIAA0319L, PITPNA, CASP7, NCBP3, MAP2K3, CAMTA2, RAB21, YIPF1, TRIM25, GOT1, SELENOT, POP5, MATN3, BCL10, RNF181, MED11, ISG15, MAP4K2, ALG6, SNIP1, SYNGR2,
TMEM87B, PPCS, CASP9, IL10RB, MED8, MTM1, ZNF224, CPTP, SERTAD3, BRMS1, EBNA1BP2, SDF4, S100A10, ARPC1B, MKNK1, APRG1, USE1, SNORA61, RAB29, ARFGEF2, KSR2, ZBTB48, TPST2, GNG5, PCGF5,
RABEP2, IFT25, MFN2, STAM2, PUSL1, RNF19B, IFNA6, UTP11, ABCF3, ZDHHC18, MROH9, SHKBP1, MT1X, LACTB, GLTP, ALKBH5, MECR, STXBP3, ITCH, ZDHHC1, CAPNS1, DUSP22, DCAF6, TMEM106C, TMEM9B,
ATG101, ATP6V0B, BLVRB, UTP6, TOR1AIP1, TMEM267, MICALL2, FPGT, STX4, STAT2, PITPNM1, DHRS7B, CLPTM1, AKIRIN1, HSDL2, PCYT2, SYPL1, PSMD12, CPT1A, TMBIM6, HLA-C, STK40, PDZD8, CASP6, MAGT1,
AGTRAP, SNAP23, SNHG12, IFT20, ADPRS, GALE, PITHD1, SUOX, BPNT2, SKIL, CTNS, STX7, ELF4, MLH3, MYBBP1A, PPT1, NF1, CCDC17, UNC45A, RIPK1, TSLIG1, SFT2D2, KIF1C, SRP54, AK2,
ABCA6, POLDIP2, ZDHHC24, POMGNT1, GPS2, TMEM59, C14orf119, NADSYN1, IFI30, MED18, ICAM3, RRAGC, TRIP12, PFN1, SFTPA2, MAPKAPK3, CEMIP2, FXYD5, PIGV, TRIT1, PEX10, ABHD15, IRF9, PSENEN, MYH9,
CCDC186, TXNDC17, CLIC1, WIPI1, TMED2, VMA12, EHD4, FUCA1, ADAM10, VMA22, DEDD2, EZR, DDOST, IRF3, MTCP1, ZNHIT3, YIPF2, PRDX3, UNC119, GFPT1, M6PR, HYCC1, RTCA, DMAP1, NADK,
ARID5A, STX3, OMA1, PRKAG1, DPH6, WASF2, NAT1, MIPEP, ZMPSTE24, ACO1, GLRX3, TANGO2, CNPY1, VAMP3, SLC35F5, TMED5, PSMB8, TMEM179B, BLOC1S2, MUL1, LINC00470, WDR1, GALNT10, PI4K2B, C4orf36,
SLC35D1, GNPTAB, FRMD8, BRS3, ALDH9A1, ACTR2, CCDC61, GSTK1, TLCD1, IQGAP1, CDC50A, ACTR3, TNIP2, LAMTOR2, CACUL1, PPP1R13L, PIGN, MRPS22, SZRD1, CDK7, CASP4, TRADD, ARHGEF1, WWC2-AS2, FAM204A,
ATP11B, SERINC3, GRN, TAP1, REST, NCEH1, HPS6, IGSF11, GGCX, PARS2, SPRYD3, PEX14, STK3, CTDNEP1, SMCR8, RPF1, MYRFL, P4HB, SNX14, SERTAD1, MRPL37, MRPS12, NADK2, RRBP1, TRAM2,
ORAI1, UHMK1, ERLIN1, RMDN1, TIAL1, SCAMP3, SEC23IP, TMEM156, SLC52A2, SLC35H1, SNHG3, NQO2, NDEL1, IDH3A, TNFAIP1, NFYC, PHF11, TSR1, ZNF576, COX10, LDLRAP1, PNPO, AKR7A3, DNASE2, MGAT1,
ZCCHC17, RFX2, MIGA1, ADGRE5, CERS2, ANXA2P3, ARHGAP12, SNX11, SOX13, NPC1, CANT1, TXLNA, MOV10, DCBLD1, RPS6KA1, TREH, IFNAR1, PLEKHA2, PRDX1, MEAF6, NIT2, NEU1, PARP9, GGNBP2, MYC,
IGLV5-45, LINC02901, PIAS3, HADHB, RNF6, TMEM53, ZGPAT, MICA, NPLOC4, ATF6, ZNF557, CDK2AP2, MROH1, MICB, BLTP2, TYW3, CYSTM1, TAGLN2, POLD4, SLC38A10, ADAM9, MTOR, CHMP2B, DNAJC10, XPNPEP1,
SPATA18, RREB1, DUSP3, KANSL1-AS1, ERAP1, LPP-AS2, SLC9A3, PIGB, TMEM134, PTBP3, LOC100507670, MSRB1, FOXD3, C1orf122, HEXIM1, IFIH1, RHOC, NDC1, SP100, TIMM29, ARL1, UBE4B, MRPL13, SQSTM1, PTP4A2,
ARRDC2, PSME1, VRK3, R3HDM4, PPP2R1B, PIEZO1, AHCYL2, ODF2, GSS, KIAA2013, SCAMP2, ICMT, ARL11, HSD3B2, OBP2B
